calcium-dependent ATPase activity
Canis lupus familiaris, Gene Ontology annotations

Catalysis of the reaction: ATP + H2O = ADP + phosphate. This reaction requires the presence of calcium ion (Ca2+).

Identifier: GO:0030899
Parent terms: is a ATP-dependent activity
Aspect: molecular function
Evidence codes: IEA electronic annotation

Genes annotated directly (1):
- ATP2B2 (ATPase plasma membrane Ca2+ transporting 2): enables, IEA
